GO term: flavonoid 3'-monooxygenase activity
Species: Homo sapiens
Database: Gene Ontology annotations
Description: Catalysis of the reaction: a flavonoid + NADPH + H+ + O2 = 3'-hydroxyflavonoid + NADP+ + H2O.
Identifier: GO:0016711
Parent terms: is a oxidoreductase activity, acting on paired donors, with incorporation or reduction of molecular oxygen, reduced flavin or flavoprotein as one donor, and incorporation of one atom of oxygen
Aspect: molecular function
Evidence codes: IEA electronic annotation

Genes annotated directly (1):
- CYP1A1 (cytochrome P450 family 1 subfamily A member 1): enables, IEA
